# HLF (HLF transcription factor, PAR bZIP family member)

Organism: Homo sapiens
Source: ChEA3 tissue library, lymphatic
Content: genes co-expressed with the factor in samples of this tissue

Co-expressed genes (300):
MAOB, CHRDL1, C1orf54, COX7A1, RCAN2, ABCA8, GSTM5, RERG, TBX15, PDZRN3, CAP2, CTSF, VIT, DBNDD2, LGI4, PPP1R14A, RASL12, SNCG, ADAM33, PHYHIP, XG, ROBO3, GDF10, MANBAL, MXRA8,
CPXM2, MYLK, HSPB3, ACTA2, DES, PRELP, PDLIM3, ANKDD1A, CYYR1, CPQ, IRAG1, CLEC3B, OSR2, CASQ2, ANKRD29, FAM149A, CYBRD1, FXYD1, DSTN, TNXB, CCN5, TCEAL1, HEPH, FHL1, PDE1A,
CASKIN2, ANGPTL1, FBLN1, FAM13C, AOC3, SOD3, TPM2, SGCA, CPE, CNN1, MYL6, PLN, DTNA, TMOD1, RPL9P31, COPZ2, C1QTNF7, LNP1, GATA6, HAPLN2, ECM2, MFAP4, HSPB8, MYOZ1, CFD,
RP11-481H12.1, DAB1, HSPB7, SPEG, CRYAB, NEXN, CCDC3, HSPB2, SMIM10, HIGD1AP11, CSRP1, KLF4, AGTR1, LHFPL6, ADCY5, HSPB2-C11orf52, IGFBP6, DNAJB5, FMOD, LEFTY2, ARHGEF25, RP11-309L24.6, EDIL3, ITGA7, ZFYVE21,
PDZRN4, ITGB4, GLT8D2, DCAF12L1, ACKR3, SELENOM, SBSPON, TMEM35A, MAMDC2, TUBAL3, TNNI3K, NDN, ATP1A2, MYOC, SMOC2, PLAC9, NXPH3, KARS1P2, APCDD1, DCAF12L2, FABP3, TNNT3, SORBS1, TENT5B, HRCT1,
TAGLN, PALLD, SELP, PCDHB4, TCEAL4, SH3BGR, MGP, PER3, RIPPLY2, LMOD1, SCRG1, C1QTNF2, HOXC10, RAB9B, KCNMB1, PLA2G5, INMT, CTSK, GARNL3, KLF9, CSDC2, LMX1A, TCEAL7, TCEAL3, CRIP2,
TSPAN7, ADGRL3, OMD, SFRP1, FAM180B, CPED1, OGN, DOK5, CXCL2, ANO1, SCARA5, CLU, TRIP10, FAM229B, RXRG, PLA2G4A, MT1M, NTRK3, ACTG2, LGALS3, BAG2, HCFC1R1, EBF2, ID4, SLC26A10P,
SELENOW, ANGPTL5, RPE65, AQP1, MYL9, TPPP3, GSC, ELN, PNCK, KCNS2, RADIL, TPTE2P3, DPYSL3, HEY2, ALKAL2, SPARCL1, SEMA4C, DPT, GALNT16, FKBP7, GALNT15, TMEM47, PDGFC, RP11-145O15.2, PALM,
CCN3, SNCAIP, HOXC12, SERPINB1, PLCXD3, TNS2, SLC35A1, GASK1A, ADRA2C, PODN, TPM1, RP11-136C24.3, SYNDIG1, PWWP3B, FAXDC2, JPH2, BOC, RP11-259P15.4, RAB3IL1, HMGCLL1, MYLKP1, RRAD, ITGA8, CKMT2, BDH2,
LGALSL, MFAP5, ZIC4, GAS6, OLFML1, SGCE, GDF3, CYP4X1, AC003682.17, PLA1A, NRN1, FILIP1L, GSN, DCN, IL33, GSTA3, P2RX6P, FZD7, KLF11, RAMP2, TNFSF12, TRDN, CRTAP, AC018738.2, TSPAN8,
SDC2, VEGFD, RAMP3, NPAS4, ALDH1B1, PPP1R12B, HPSE2, RNF180, THBD, SDCBP, RSPO3, PLPP3, PDE5A, CXCL14, NUPR1, FOXP2, SLC25A4, RBPMS, CXCL12, HNMT, C1R, RBM24, OXGR1, ENTREP1, OLFML2B,
C1QTNF1, CFL2, MSRB3, ANGPTL2, GPC3, ACACB, RARRES2, PARM1, PROS1, DMPK, PI16, CALD1, SMARCD3, TGFB1I1, ADH1B, PRKAG2, GGTA1P, ADCY4, SEMA3B, RP11-339A7.1, MTFR1L, HTRA1, MYL3, GPR17, NMNAT3
